Organism: Homo sapiens
Source: TransmiR v3, literature

Repressed microRNAs (1):
- hsa-mir-101: PMID 21777817

Transcription factor: KDM2A (lysine demethylase 2A)
